Organism: Caenorhabditis elegans
Source: Gene Ontology annotations
Aspect: biological process
Evidence codes: IBA biological aspect of ancestor; IEA electronic annotation; IMP mutant phenotype

Genes annotated directly (4):
- F33A8.4 (CTCHY-type domain-containing protein): involved in, IEA; IBA
- H06I04.3: involved in, IEA; IBA
- metl-5: involved in, IMP PMID:33357433; IBA
- Y45F3A.9: involved in, IEA

Genes annotated directly: involved in, IBA (4):
fib-1, F45G2.9, tfbm-1, E02H1.1

Further genes annotated to more specific terms (4):
- C27F2.4 (Methyltransferase BUD23)
- emg-1 (Ribosomal RNA small subunit methyltransferase nep-1)
- nsun-1
- nsun-5

GO term: rRNA methylation
The posttranscriptional addition of methyl groups to specific residues in an rRNA molecule.
Identifier: GO:0031167
Parent terms: is a rRNA modification; is a RNA methylation
Child terms with annotated genes: rRNA base methylation (5)
